# Alpha 1-antitrypsin deficiency

Organism: Homo sapiens
Source: Enrichr library Rare Diseases GeneRIF ARCHS4 Predictions
Set type: genes associated with a disease
Resource: https://www.ncbi.nlm.nih.gov/gene/about-generif

Genes (200):
A2M, ABCD1, ABCG8, ACAA1, ACP2, ACSM5, ADH6, AFM, AGT, AGXT, ALB, ALDH4A1, AMBP, AMPD3, ANG, ANPEP, ANXA11, APOA5, APOC1, APOC2, APOC4-APOC2, APOH, ARHGEF10L, ARSA, ASGR1,
ASGR2, ASL, BCL3, C1QA, C1QC, C1RL, C2, C3, C4A, C4BPA, C5, C8A, C8B, CD68, CEBPB, CES1, CFB, CFI, CHMP4B, CLCN7, CPB2, CTDSP1, CTSA, CTSB, CTSD,
CTSH, CTSZ, CXCL16, CXCL3, CYP27A1, CYP2C9, DRAM1, EHD1, ENG, EPHX1, F11, F2, F5, F7, FCGRT, FGA, FGB, FGG, FGL1, FTCD, FURIN, G6PC1, GAA, GAK, GJB1,
GLYCTK, GPR84, GRAMD1A, GRINA, GRN, H6PD, HEXB, HGD, HGFAC, HNF4A, HNMT, HP, HPN, HPR, HPX, ICAM1, IER3, IL13RA1, IRAK2, ISY1-RAB43, ITIH1, ITIH2, ITIH3, ITIH4, KHNYN,
LAMP1, LILRB4, LRG1, LRP10, MAN2B1, MAP3K11, MAPKAPK2, MAT1A, METRNL, MGAT1, MGAT4B, MMP19, MOGS, MSC, MST1, MST1P2, MVP, NAGLU, NECTIN2, NFKB2, NINJ1, NUCB1, OAF, OGFR, ORM1,
ORM2, OSCAR, OSGIN1, P4HB, PAH, PCK2, PFKFB3, PIM3, PLAUR, PLEKHM2, PLEKHO2, PLG, PLXNB2, PLXND1, POR, PPARD, PROC, PRODH2, PSAP, PXDC1, RAB5C, RELB, RRBP1, RXRA, SAA4,
SBNO2, SDF4, SDS, SEC16B, SELENOP, SEMA4G, SERPINA1, SERPINA11, SERPINA4, SERPINA7, SERPINC1, SERPIND1, SERPINF2, SIGLEC1, SIRPA, SLC15A3, SLC16A3, SLC22A1, SLC2A2, SLC2A6, SLC38A10, SLC38A3, SLC39A14, SLC39A7, SLC43A2,
SLC66A2, SLCO2B1, SPHK1, SPSB1, SQOR, SRC, STEAP3, TCIRG1, TF, TGOLN2, TICAM1, TMBIM1, TMEM127, TMEM63B, TNFRSF1A, TNIP1, TNS3, TOM1, TPCN1, TPP1, TYMP, UGT2B10, UNC93B1, VTN, ZC3H12A
